Organism: Homo sapiens
Source: Harmonizome dataset GO Biological Process Annotations 2015
Set type: biological process

Genes (122):
- ABHD6 (abhydrolase domain containing 6, acylglycerol lipase)
- ADORA1 (adenosine A1 receptor)
- AGT (angiotensinogen)
- ANAPC2 (anaphase promoting complex subunit 2)
- APOE (apolipoprotein E)
- ARC (activity regulated cytoskeleton associated protein)
- ARF1 (ARF GTPase 1)
- ATP2B2 (ATPase plasma membrane Ca2+ transporting 2)
- BAIAP2 (BAR/IMD domain containing adaptor protein 2)
- BDNF (brain derived neurotrophic factor)
- BRAF (B-Raf proto-oncogene, serine/threonine kinase)
- CALB1 (calbindin 1)
- CAMK2A (calcium/calmodulin dependent protein kinase II alpha)
- CAMK2B (calcium/calmodulin dependent protein kinase II beta)
- CD38 (CD38 molecule)
- CDC20 (cell division cycle 20)
- CDK5 (cyclin dependent kinase 5)
- CNTN2 (contactin 2)
- CNTN4 (contactin 4)
- CPEB1 (cytoplasmic polyadenylation element binding protein 1)
- CPEB3 (cytoplasmic polyadenylation element binding protein 3)
- CPLX2 (complexin 2)
- CRH (corticotropin releasing hormone)
- CRHR1 (corticotropin releasing hormone receptor 1)
- CTNND2 (catenin delta 2)
- DBI (diazepam binding inhibitor, acyl-CoA binding protein)
- DBN1 (drebrin 1)
- DLG4 (discs large MAGUK scaffold protein 4)
- DRD1 (dopamine receptor D1)
- DRD2 (dopamine receptor D2)
- DRD5 (dopamine receptor D5)
- EGR1 (early growth response 1)
- EGR2 (early growth response 2)
- EIF4EBP2 (eukaryotic translation initiation factor 4E binding protein 2)
- EPHB2 (EPH receptor B2)
- GFAP (glial fibrillary acidic protein)
- GIP (gastric inhibitory polypeptide)
- GIPC1 (GIPC PDZ domain containing family member 1)
- GRIA1 (glutamate ionotropic receptor AMPA type subunit 1)
- GRID2IP (Grid2 interacting protein)
- GRIK2 (glutamate ionotropic receptor kainate type subunit 2)
- GRIN1 (glutamate ionotropic receptor NMDA type subunit 1)
- GRIN2A (glutamate ionotropic receptor NMDA type subunit 2A)
- GRIN2B (glutamate ionotropic receptor NMDA type subunit 2B)
- GRM5 (glutamate metabotropic receptor 5)
- GSK3B (glycogen synthase kinase 3 beta)
- HRAS (HRas proto-oncogene, GTPase)
- HRH1 (histamine receptor H1)
- HRH2 (histamine receptor H2)
- HTR6 (5-hydroxytryptamine receptor 6)
- HTT (huntingtin)
- ITPKA (inositol-trisphosphate 3-kinase A)
- ITPR3 (inositol 1,4,5-trisphosphate receptor type 3)
- JPH3 (junctophilin 3)
- JPH4 (junctophilin 4)
- KCNJ10 (potassium inwardly rectifying channel subfamily J member 10)
- KIT (KIT proto-oncogene, receptor tyrosine kinase)
- KRAS (KRas proto-oncogene, GTPase)
- LRRTM1 (leucine rich repeat transmembrane neuronal 1)
- LRRTM2 (leucine rich repeat transmembrane neuronal 2)
- MECP2 (methyl-CpG binding protein 2)
- MEF2C (myocyte enhancer factor 2C)
- MGLL (monoglyceride lipase)
- MYO6 (myosin VI)
- NCDN (neurochondrin)
- NETO1 (neuropilin and tolloid like 1)
- NEURL1 (neuralized E3 ubiquitin protein ligase 1)
- NEUROD2 (neuronal differentiation 2)
- NF1 (neurofibromin 1)
- NFATC4 (nuclear factor of activated T cells 4)
- NPTN (neuroplastin)
- NR2E1 (nuclear receptor subfamily 2 group E member 1)
- NRAS (NRAS proto-oncogene, GTPase)
- NSMF (NMDA receptor synaptonuclear signaling and neuronal migration factor)
- NTRK2 (neurotrophic receptor tyrosine kinase 2)
- P2RX3 (purinergic receptor P2X 3)
- PICK1 (protein interacting with PRKCA 1)
- PLAT (plasminogen activator, tissue type)
- PLK2 (polo like kinase 2)
- PPFIA3 (PPFI scaffold protein A3)
- PPP3CB (protein phosphatase 3 catalytic subunit beta)
- PRKCZ (protein kinase C zeta)
- PSEN1 (presenilin 1)
- PSEN2 (presenilin 2)
- PTEN (phosphatase and tensin homolog)
- PTGS2 (prostaglandin-endoperoxide synthase 2)
- PTK2B (protein tyrosine kinase 2 beta)
- RAB11A (RAB11A, member RAS oncogene family)
- RAB3A (RAB3A, member RAS oncogene family)
- RAB3GAP1 (RAB3 GTPase activating protein catalytic subunit 1)
- RAB5A (RAB5A, member RAS oncogene family)
- RAB8A (RAB8A, member RAS oncogene family)
- RAPGEF2 (Rap guanine nucleotide exchange factor 2)
- RARA (retinoic acid receptor alpha)
- RASGRF1 (Ras protein specific guanine nucleotide releasing factor 1)
- RGS14 (regulator of G protein signaling 14)
- RIMS1 (regulating synaptic membrane exocytosis 1)
- RIN1 (Ras and Rab interactor 1)
- S100B (S100 calcium binding protein B)
- SERPINE2 (serpin family E member 2)
- SHANK2 (SH3 and multiple ankyrin repeat domains 2)
- SHANK3 (SH3 and multiple ankyrin repeat domains 3)
- SHISA9 (shisa family member 9)
- SIPA1L1 (signal induced proliferation associated 1 like 1)
- SLC24A2 (solute carrier family 24 member 2)
- SNAP25 (synaptosome associated protein 25)
- SNAP47 (synaptosome associated protein 47)
- SNCA (synuclein alpha)
- SRF (serum response factor)
- STAR (steroidogenic acute regulatory protein)
- STX3 (syntaxin 3)
- STX4 (syntaxin 4)
- STXBP1 (syntaxin binding protein 1)
- SYNGAP1 (synaptic Ras GTPase activating protein 1)
- SYNGR1 (synaptogyrin 1)
- SYP (synaptophysin)
- TNR (tenascin R)
- UNC13A (unc-13 homolog A)
- UNC13B (unc-13 homolog B)
- VAMP2 (vesicle associated membrane protein 2)
- YWHAG (tyrosine 3-monooxygenase/tryptophan 5-monooxygenase activation protein gamma)
- YWHAH (tyrosine 3-monooxygenase/tryptophan 5-monooxygenase activation protein eta)

Gene list: regulation of synaptic plasticity
A process that modulates synaptic plasticity, the ability of synapses to change as circumstances require. They may alter function, such as increasing or decreasing their sensitivity, or they may increase or decrease in actual numbers. (Gene Ontology, GO_0048167)
Link: http://amigo.geneontology.org/amigo/term/GO:0048167
